Organism: Homo sapiens
Source: Gene Ontology annotations
Aspect: molecular function
Evidence codes: IDA direct assay; IEA electronic annotation

Genes annotated directly (2):
- PUS1: enables, IEA
- PUSL1: enables, IDA PMID:41136621; IEA

GO term: tRNA pseudouridine(38-40) synthase activity
Catalysis of the reaction: uridine(38/39/40) in tRNA = pseudouridine(38/39/40) in tRNA. Modifies uridine(38), uridine(39) and/or uridine(40) in tRNA.
Identifier: GO:0160147
Synonyms: PSUI activity; tRNA pseudouridylate synthase
Parent terms: is a tRNA pseudouridine synthase activity
